GO term: cardiolipin synthase activity
Species: Aspergillus nidulans FGSC A4
Database: Gene Ontology annotations
Description: Catalysis of the reaction: phosphatidylglycerol + phosphatidylglycerol = diphosphatidylglycerol (cardiolipin) + glycerol.
Identifier: GO:0008808
Synonyms: diphosphatidylglycerol synthase activity
Parent terms: is a phosphatidyltransferase activity
Aspect: molecular function
Evidence codes: IBA biological aspect of ancestor

Genes annotated directly (1):
- ANIA_10699 (IQ calmodulin-binding motif protein): enables, IBA
